Organism: Drosophila melanogaster
Source: FlyEnrichr library GO Biological Process 2018
Set type: genes annotated to a Gene Ontology biological process

Genes (18):
- CG11737 (uncharacterized protein)
- CG31259 (uncharacterized protein)
- CG31454 (uncharacterized protein)
- Fis1 (Fission, mitochondrial 1)
- Pex1 (Peroxin 1)
- Pex10 (Peroxin 10)
- Pex11
- Pex12 (Peroxin 12)
- Pex13 (Peroxin 13)
- Pex14 (Peroxin 14)
- Pex16 (Peroxin 16)
- Pex19 (Peroxin 19)
- Pex2 (Peroxin 2)
- Pex3 (Peroxin 3)
- Pex5 (Peroxin 5)
- Pex6 (Peroxin 6)
- Pex7 (Peroxin 7)
- shi (shibire)

Gene list: peroxisome organization (GO:0007031)
